GO term: phosphoamidase activity
Species: Gallus gallus
Database: Gene Ontology annotations
Description: Catalysis of the reaction: N-phosphocreatine + H2O = creatine + phosphate.
Identifier: GO:0050187
Parent terms: is a hydrolase activity, acting on phosphorus-nitrogen bonds
Aspect: molecular function
Evidence codes: IEA electronic annotation; ISS sequence or structural similarity

Genes annotated directly (1):
- ALPL (alkaline phosphatase, biomineralization associated): enables, IEA; ISS (occurs in brown adipose tissue; part of futile creatine cycle; positively regulates adaptive thermogenesis; has input N-phosphocreatinate(2-); has output creatine zwitterion)
